Organism: Mus musculus
Source: Enrichr library Allen Brain Atlas
Set type: genes expressed above or below the brain average in a brain structure
Resource: http://www.brain-map.org/

Up-regulated or higher (301):
Zfp69, Bzw2, Serpinh1, Adcy10, Smc1b, Mgmt, Unc13d, Sumo3, Wdsub1, Spg11, Acaa2, Adgrg4, Synrg, C8ORF82, Cnot2, Slain2, C2ORF82, Fbn1, Heca, Ckap2, Gng5, Adgrf2, Adgra3, Dcst1, Unc13c,
Ncr1, Fbxw8, Kat2b, DAZ2, Lrp5, Bcam, Lif, Ankrd60, Acacb, Psd2, Efs, ZNF764, Creb5, Ccdc157, Suv39h2, Ino80c, Elmo3, C21ORF62, RNASET2, C5ar1, Tmem95, Nemp2, Cdh17, Zan, C6ORF165,
TTC30A, Sspo, Nat2, Smpdl3a, Emp1, Ctsc, Pcgf5, Naaa, C8b, Ankar, Fam234a, Adamts1, Fkbp7, Tmem72, ZNF658, Ccr2, Ildr1, TAS2R10, Ccr5, Jpt2, Col9a3, Ndp, Cpxcr1, Hoxa9, Ldaf1,
Naf1, Rtel1, Or52d1, Trpv4, Cysltr1, Slc16a9, Zfp217, Cd300c, ACSM2A, Brs3, Anxa9, Gja8, Ccdc85a, Abca4, Folr1, Pck1, Zfp691, Dnajc3, Fbxw10, Etv2, Dipk1c, Enpp2, Lrrc1, Sypl1, Sema3b,
Neu4, C2ORF40, Tbc1d2b, Matn3, Steap1, Unc5cl, Npat, Gm2a, Zfp488, Col4a6, Npb, Sostdc1, Prpf4, S1pr3, LOC81691, C1ORF228, Col8a2, Higd1b, C11ORF97, Adgrf3, Slc22a4, Marchf3, ZNF175, Loxl4, Ephx1,
Slc2a5, Tifa, Mpp7, Guca2a, Ubxn10, Or51b6, Il1a, Ptprh, Notch2, Prlr, Edar, Ctnna1, LOC100507656, Acadsb, Fzd4, Cdh3, Card9, Pou2f3, Elovl7, CST9L, F5, Gnat3, Foxd1, Adam2, Slc4a5,
Id3, Nfya, Sorbs3, Tbata, Kcne2, Ttr, Tmem232, Laptm4a, Lrrc8a, Ooep, Wdr86, Mapk15, F2rl3, Tssk3, Ercc6l, Emx2, Lcp1, Fzd9, Rasa4, TAS2R40, Kirrel1, Spast, Cldn1, Adcy7, Nedd1,
Slc39a12, Mr1, Heph, TP53BP2, Aqp1, Cfap65, Cp, Tspo, Odad4, Pgpep1, Prps1l1, Phldb2, Cd74, Cul5, Tbc1d9, Lypd3, Icos, Nell1, Zup1, Tdrd9, Ddx60, Arhgef19, Snx8, Dctd, Fmo5,
Mmp14, Eef1akmt2, Mfrp, Svep1, Gprc5c, Rap2c, Bub1, Lvrn, Cldn2, Dnajc19, Erbb3, Il6, Morc4, Lpxn, Cep70, Hemk1, Alpl, Gldn, Trpm3, Adgre5, Spag16, Syce3, Dqx1, Mxra8, Ca7,
F9, Srebf1, Wdr36, Ace, Nemp1, Stk17b, Pole2, Nrm, C17ORF97, Hoxd8, Slc40a1, Gosr1, Phpt1, Oca2, Ezr, Arl11, Cass4, Sod3, Klhdc8b, Myom2, Pcf11, Lrp10, Fkbp9, Cfap263, Hpdl,
Mapk1ip1l, Tmem245, Cox4i2, Tead1, C12ORF60, Ube2d2a, Gng13, Armc2, Kcnk7, Tas2r139, Rbp1, Dpy19l4, Tcn2, Fbln5, Tmem26, Gsx1, Cdh15, Ccl20, Gpr119, Eif2a, Prr15, Atad2b, Pbxip1, Dll4, Slc24a5,
Gen1, Steap4, Zcchc4, Col4a4, Mageb1, F13a1, Iqcf1, Grin2c, Nid2, Etfrf1, Slc22a14, Aqp5, Plcd4, Fancm, Epas1, C2ORF50, Pcolce, Wfdc2, Clec4n, Tax1bp3, S100a8, Ccdc54, Atp11a, Naalad2, Ccdc63,
Otx2

Down-regulated or lower (300):
Col25a1, Zdhhc17, Noc2l, Prkg2, Chfr, Kcnj2, Rasgrp2, Fam50a, Smarca1, Wdr6, Shisa9, Slf2, L3mbtl1, Cartpt, Cacna1b, Kcnb1, Yju2, Erc2, Wwp2, Pitx1, Eid2b, Cbln2, Atp11b, Evl, Dnajc21,
C20ORF27, Ylpm1, Spock3, Gabrq, Gnao1, Ddx55, Npy, Txndc12, Sgsm1, Bex1, Fstl5, Gjb3, Tfap2c, Cul4b, Ica1l, Zfr2, Stard3nl, Usp30, Htatip2, Susd2, Grm7, Ascl1, Tmem50a, Srek1, Nudcd1,
Shc3, Rps6ka4, Cpne6, Arvcf, Olfm2, Synpr, C6ORF62, Trub2, Rpl26, Chd5, Dpp10, Jpt1, Arpc1a, Fbxw11, Nckap1, Tmem79, Fam117b, Mttp, Rpf2, Slc9a6, Sim2, Arnt2, Ncoa5, Rab3gap1, Mtmr6,
Scn3b, Zfyve16, Donson, Snx3, Nop56, Spred3, Htr1a, Ralyl, Ltk, Prmt2, Slitrk1, Fbxo25, Set, Pamr1, Nub1, Mboat7, Fbxo10, Tafa5, Zcchc18, Zmiz2, Hdgfl2, Aatf, Btrc, Lipc, Psd,
Pam, Nedd8, Atp6ap1, Kidins220, Zfp523, Spats2l, Usp29, Crhbp, Fcho1, N4bp1, Sgsm2, Vps11, Rpl8, Kif24, Lmod3, Zcchc12, Commd10, Fxyd7, Mindy1, Herc1, Abr, Rasgrf2, Kat8, Gpr4, Zc3h11a,
Ric8a, Mecp2, Kpnb1, Tmem179, Stx1a, Pcdh19, Xpnpep1, Med12l, Umps, Sorcs1, Flot2, Prkar1b, Garnl3, Ly6h, Atp8b2, Ttyh3, Ogfod1, Fastk, Dcaf7, Fga, Golga5, Abi2, Trp53bp1, C19ORF66, Cspg5,
Slitrk3, Tmeff2, Lrrc7, Phka1, Gpr83, Mospd3, Fyb1, Hpcal4, Ptprs, E2f3, Hnrnpab, Hdgfl3, Pld3, Spcs2, Prkar2b, Ddx39b, Zmym3, Helt, Slc33a2, Gps1, Kifc2, Ssr2, Cer1, Ankrd46, Nxph1,
Gramd1a, Sh3glb2, Pdpk1, Eef1b2, Pdyn, Scn2b, Fam120c, Ipo9, Ncaph2, Erp44, Eif2b2, Sez6l, Rars1, Mycbp2, Chd3, Gabrg2, Grip1, Ap2s1, Kdm5a, Prkacb, Fam53c, Cacna1e, Pja1, Myef2, Atp2b4,
Lbx1, Gpr17, Ssbp4, LOC728392, Rasgef1a, Agl, Lyrm4, Sumo1, Srsf3, Pfkl, Naa15, Gabrb2, Tppp, L1cam, Egln3, Il1rapl1, Birc6, Fat3, Txndc17, Cdh13, Dmwd, Sub1, Rab2a, Sox12, Ngb,
Atxn10, Ptpro, Tro, Zfp512b, Ppp1r1a, Tspan7, Ptp4a1, Gpm6a, Morf4l2, Ptp4a3, Rbbp9, P4htm, Trerf1, Ube2k, Ctns, ZNF3, Anapc5, Nfrkb, Parp8, Clspn, Wrnip1, Csmd3, Casd1, Tmem183a, Cep170,
Lhfpl4, Dynlrb1, Dbn1, Prrc2b, Sdf4, Dusp7, Brd9, Vstm2b, Usp27x, Matk, Dhx9, Astn1, Tceal6, Gap43, Pcdha7, St8sia3, Mrpl50, Brd1, Ephb6, Actr8, Aff4, Nxph2, Ppp2cb, Begain, Bmf,
Prkca, Npdc1, Sh3yl1, Usp11, Grik5, Pja2, Cdh10, Cryzl1, Atp8a1, Vgf, Sncaip, Mdfi, Rps23, Sema4f, Zdbf2, Sag, Slc24a3, Hap1, Mapt, C3ORF67, Bzw1, Grb2, Gng2, Akap11, Gng4

Gene list: Dorsal cochlear nucleus
